# mouth disease

Organism: Xenopus laevis
Source: Alliance of Genome Resources disease annotations
Further genes annotated only to more specific terms: 525
Evidence codes: IEA electronic annotation

A gastrointestinal system disease that is located in the mouth.

Associated genes (35):
- tp53.S (tumor protein p53 S homeolog): implicated via orthology, IEA based on TP53 (Hsa)
- cdkn1a.S (cyclin-dependent kinase inhibitor 1A S homeolog): marker via orthology, IEA based on CDKN1A (Hsa)
- kif4a.S (kinesin family member 4A S homeolog): implicated via orthology, IEA based on KIF4A (Hsa)
- tlr2.S (toll like receptor 2 S homeolog): marker via orthology, IEA based on TLR2 (Hsa)
- gstm1.S (glutathione S-transferase mu 1 S homeolog): implicated via orthology, IEA based on GSTM1 (Hsa)
- bmp4.S (bone morphogenetic protein 4 S homeolog): marker via orthology, IEA based on BMP4 (Hsa)
- mmp2.S (matrix metallopeptidase 2 S homeolog): marker via orthology, IEA based on MMP2 (Hsa)
- il6.S (interleukin 6 S homeolog): marker via orthology, IEA based on IL6 (Hsa)
- tp53.L (tumor protein p53 L homeolog): implicated via orthology, IEA based on TP53 (Hsa)
- gstt1.L (glutathione S-transferase theta 1 L homeolog): implicated via orthology, IEA based on GSTT1 (Hsa)
- tlr2.L (toll like receptor 2 L homeolog): marker via orthology, IEA based on TLR2 (Hsa)
- cdkn1a.L (cyclin-dependent kinase inhibitor 1A L homeolog): marker via orthology, IEA based on CDKN1A (Hsa)
- bmp4.L (bone morphogenetic protein 4 L homeolog): marker via orthology, IEA based on BMP4 (Hsa)
- fubp1.L (far upstream element binding protein 1 L homeolog): marker via orthology, IEA based on FUBP1 (Hsa)
- il18.S (interleukin 18 gene 1 S homeolog): implicated via orthology, IEA based on IL18 (Hsa)
- hspd1.L (heat shock protein family D (Hsp60) member 1 L homeolog): marker via orthology, IEA based on HSPD1 (Hsa)
- ccr2.L (chemokine (C-C motif) receptor 2 L homeolog): implicated via orthology, IEA based on CCR2 (Hsa)
- fubp1.S (far upstream element binding protein 1 S homeolog): marker via orthology, IEA based on FUBP1 (Hsa)
- tlr9.L (toll like receptor 9 L homeolog): marker via orthology, IEA based on TLR9 (Hsa)
- xrcc1.L (X-ray repair complementing defective repair in Chinese hamster cells 1 L homeolog): implicated via orthology, IEA based on XRCC1 (Hsa)
- hspd1.S (heat shock protein family D (Hsp60) member 1 S homeolog): marker via orthology, IEA based on HSPD1 (Hsa)
- sod2.S (superoxide dismutase 2 S homeolog): implicated via orthology, IEA based on SOD2 (Hsa)
- stat4.L (signal transducer and activator of transcription 4 L homeolog): implicated via orthology, IEA based on STAT4 (Hsa)
- sod2.L (superoxide dismutase 2 L homeolog): implicated via orthology, IEA based on SOD2 (Hsa)
- il18.L (interleukin 18 gene 1 L homeolog): implicated via orthology, IEA based on IL18 (Hsa)
- il6.L (interleukin 6 L homeolog): marker via orthology, IEA based on IL6 (Hsa)
- akap11.S (A-kinase anchoring protein 11 S homeolog): marker via orthology, IEA based on AKAP11 (Hsa)
- xrcc1.S (X-ray repair complementing defective repair in Chinese hamster cells 1 S homeolog): implicated via orthology, IEA based on XRCC1 (Hsa)
- ccr2.S (chemokine (C-C motif) receptor 2 S homeolog): implicated via orthology, IEA based on CCR2 (Hsa)
- ercc2.L (excision repair cross-complementation group 2 L homeolog): implicated via orthology, IEA based on ERCC2 (Hsa)
- ccl20.S (C-C motif chemokine ligand 20 S homeolog): marker via orthology, IEA based on CCL20 (Hsa)
- dnmt1.S (DNA methyltransferase 1 S homeolog): marker via orthology, IEA based on DNMT1 (Hsa)
- dnmt1.L (DNA methyltransferase 1 L homeolog): marker via orthology, IEA based on DNMT1 (Hsa)
- ccl20.L (C-C motif chemokine ligand 20 L homeolog): marker via orthology, IEA based on CCL20 (Hsa)
- akap11.L (A-kinase anchoring protein 11 L homeolog): marker via orthology, IEA based on AKAP11 (Hsa)

Identifier: DOID:403
Synonyms: mouth diseases
Parent terms: is a sensory system disease; is a gastrointestinal system disease; is a Stomatognathic Diseases
Child terms with annotated genes: oral cavity carcinoma in situ (2); dental radicular dysplasia (2); mucositis (1); salivary gland disease (70); tooth disease (128); tongue disease (87); Behcet's disease (80); facial nerve disease (5); periodontal disease (76); oral submucous fibrosis (7); Mouth Abnormalities (107); Mouth Neoplasms (194); lip disease (116); stomatitis (15); oral mucosa leukoplakia (13)
